microRNA set: CCND2
Species: Homo sapiens
Database: miEAA, NPInter mature

microRNAs (197):
hsa-miR-1-3p, hsa-miR-103a-2-5p, hsa-miR-103b, hsa-miR-105-3p, hsa-miR-106a-3p, hsa-miR-106b-3p, hsa-miR-1183, hsa-miR-1205, hsa-miR-1226-3p, hsa-miR-1237-3p, hsa-miR-124-3p, hsa-miR-1248, hsa-miR-1269a, hsa-miR-1271-5p, hsa-miR-1294, hsa-miR-1297, hsa-miR-135a-5p, hsa-miR-135b-3p, hsa-miR-138-1-3p, hsa-miR-139-3p, hsa-miR-141-3p, hsa-miR-145-3p, hsa-miR-1468-5p, hsa-miR-150-3p, hsa-miR-153-3p,
hsa-miR-154-3p, hsa-miR-155-3p, hsa-miR-15a-3p, hsa-miR-15b-3p, hsa-miR-16-1-3p, hsa-miR-16-2-3p, hsa-miR-17-3p, hsa-miR-182-3p, hsa-miR-1827, hsa-miR-183-3p, hsa-miR-185-3p, hsa-miR-186-3p, hsa-miR-188-3p, hsa-miR-190a-5p, hsa-miR-190b-5p, hsa-miR-191-3p, hsa-miR-192-3p, hsa-miR-194-5p, hsa-miR-195-3p, hsa-miR-196a-3p, hsa-miR-196b-3p, hsa-miR-198, hsa-miR-19a-3p, hsa-miR-19b-1-5p, hsa-miR-200a-3p,
hsa-miR-202-3p, hsa-miR-204-5p, hsa-miR-206, hsa-miR-20a-3p, hsa-miR-20b-3p, hsa-miR-21-3p, hsa-miR-211-5p, hsa-miR-214-3p, hsa-miR-215-5p, hsa-miR-218-1-3p, hsa-miR-224-5p, hsa-miR-24-2-5p, hsa-miR-26a-2-3p, hsa-miR-26b-3p, hsa-miR-28-3p, hsa-miR-299-3p, hsa-miR-29a-3p, hsa-miR-29b-2-5p, hsa-miR-29c-3p, hsa-miR-300, hsa-miR-301a-3p, hsa-miR-302a-3p, hsa-miR-302b-3p, hsa-miR-302c-3p, hsa-miR-302d-3p,
hsa-miR-302e, hsa-miR-3065-3p, hsa-miR-30b-3p, hsa-miR-3121-3p, hsa-miR-3123, hsa-miR-3125, hsa-miR-3128, hsa-miR-3133, hsa-miR-3134, hsa-miR-3148, hsa-miR-3156-5p, hsa-miR-3157-5p, hsa-miR-3163, hsa-miR-3167, hsa-miR-3185, hsa-miR-32-3p, hsa-miR-320a-3p, hsa-miR-320b, hsa-miR-320c, hsa-miR-320d, hsa-miR-323a-3p, hsa-miR-324-3p, hsa-miR-33a-3p, hsa-miR-340-3p, hsa-miR-342-3p,
hsa-miR-34b-3p, hsa-miR-365a-3p, hsa-miR-367-3p, hsa-miR-372-3p, hsa-miR-373-3p, hsa-miR-378a-3p, hsa-miR-378a-5p, hsa-miR-381-3p, hsa-miR-382-3p, hsa-miR-383-5p, hsa-miR-409-3p, hsa-miR-424-3p, hsa-miR-4256, hsa-miR-4263, hsa-miR-4275, hsa-miR-4302, hsa-miR-4310, hsa-miR-4317, hsa-miR-433-3p, hsa-miR-4429, hsa-miR-4458, hsa-miR-4465, hsa-miR-448, hsa-miR-4500, hsa-miR-450b-3p,
hsa-miR-452-3p, hsa-miR-486-3p, hsa-miR-494-3p, hsa-miR-495-3p, hsa-miR-497-3p, hsa-miR-503-5p, hsa-miR-506-3p, hsa-miR-507, hsa-miR-513c-5p, hsa-miR-514b-3p, hsa-miR-516a-3p, hsa-miR-518d-3p, hsa-miR-518f-3p, hsa-miR-5195-3p, hsa-miR-519a-3p, hsa-miR-519b-3p, hsa-miR-519c-3p, hsa-miR-519d-3p, hsa-miR-520a-3p, hsa-miR-520b-3p, hsa-miR-520c-3p, hsa-miR-520d-3p, hsa-miR-520e-3p, hsa-miR-520f-3p, hsa-miR-520g-3p,
hsa-miR-520h, hsa-miR-526a-5p, hsa-miR-526b-3p, hsa-miR-542-3p, hsa-miR-544b, hsa-miR-545-3p, hsa-miR-548c-3p, hsa-miR-548d-3p, hsa-miR-548g-3p, hsa-miR-548l, hsa-miR-548p, hsa-miR-548v, hsa-miR-551b-3p, hsa-miR-553, hsa-miR-557, hsa-miR-562, hsa-miR-568, hsa-miR-570-3p, hsa-miR-581, hsa-miR-583, hsa-miR-590-3p, hsa-miR-593-3p, hsa-miR-607, hsa-miR-613, hsa-miR-615-3p,
hsa-miR-626, hsa-miR-634, hsa-miR-646, hsa-miR-656-3p, hsa-miR-657, hsa-miR-6835-3p, hsa-miR-6838-5p, hsa-miR-7-1-3p, hsa-miR-7-2-3p, hsa-miR-708-3p, hsa-miR-770-5p, hsa-miR-875-3p, hsa-miR-876-3p, hsa-miR-877-3p, hsa-miR-888-3p, hsa-miR-890, hsa-miR-9-3p, hsa-miR-92a-2-5p, hsa-miR-93-3p, hsa-miR-944, hsa-miR-96-3p, hsa-miR-98-5p
